# FANCD2

Organism: Homo sapiens
Source: Harmonizome dataset NURSA Protein-Protein Interactions
Set type: interacting protein
Association: protein-protein associations by co-occurrence of proteins in complexes recovered using IP-MS
Measurement: protein complex by immuno-precipitation followed by mass spectrometry

Fanconi anemia, complementation group D2. The Fanconi anemia complementation group (FANC) currently includes FANCA, FANCB, FANCC, FANCD1 (also called BRCA2), FANCD2, FANCE, FANCF, FANCG, FANCI, FANCJ (also called BRIP1), FANCL, FANCM and FANCN (also called PALB2). The previously defined group FANCH is the same as FANCA. Fanconi anemia is a genetically heterogeneous recessive disorder characterized by cytogenetic instability, hypersensitivity to DNA crosslinking agents, increased chromosomal breakage, and defective DNA repair. The members of the Fanconi anemia complementation group do not share sequence similarity; they are related by their assembly into a common nuclear protein complex. This gene encodes the protein for complementation group D2. This protein is monoubiquinated in response to DNA damage, resulting in its localization to nuclear foci with other proteins (BRCA1 AND BRCA2) involved in homology-directed DNA repair. Alternative splicing results in two transcript variants encoding different isoforms. [provided by RefSeq, Jul 2008] (NCBI Entrez Gene Database, 2177)

Genes (5):
ACACA, IRAG2, ATP5F1B, H2BC3, DOCK3

Link: http://www.ncbi.nlm.nih.gov/gene/2177
